# NONHSAG015796

Organism: Homo sapiens
Source: miEAA, NPInter mature

microRNAs (3):
hsa-miR-205-5p hsa-miR-501-3p hsa-miR-502-5p
